Organism: Rattus norvegicus
Source: Gene Ontology annotations
Aspect: biological process
Evidence codes: ISO sequence orthology; ISS sequence or structural similarity

Genes annotated directly (2):
- Mef2c (myocyte enhancer factor 2C): involved in, ISS; ISO
- Mtss1 (MTSS I-BAR domain containing 1): involved in, ISO

GO term: nephron tubule epithelial cell differentiation
The process in which relatively unspecialized cells acquire specialized structural and/or functional features that characterize the cells of the nephron tubule as it progresses from its formation to the mature state.
Identifier: GO:0072160
Parent terms: is a epithelial cell differentiation involved in kidney development; part of nephron tubule development
